microRNA set: Hepatitis Chronic
Species: Homo sapiens
Database: miEAA, miRWalk Diseases mature

microRNAs (9):
hsa-miR-122-5p hsa-miR-125a-5p hsa-miR-18a-5p hsa-miR-193b-3p hsa-miR-195-5p hsa-miR-199a-3p hsa-miR-199a-5p hsa-miR-200a-3p hsa-miR-224-5p
